# Inositol Metabolism

Organism: Mus musculus
Source: PathWhiz, Enrichment Map gene sets
Note: members projected from human orthologs

Genes (20):
- Ambra1 (autophagy/beclin 1 regulator 1)
- Becn1 (beclin 1, autophagy related)
- Bpnt1 (3'(2'), 5'-bisphosphate nucleotidase 1)
- Cct3 (chaperonin containing TCP1 subunit 3)
- Impa1 (inositol (myo)-1(or 4)-monophosphatase 1)
- Inpp4a (inositol polyphosphate-4-phosphatase, type I)
- Inpp5j (inositol polyphosphate 5-phosphatase J)
- Ipmk (inositol polyphosphate multikinase)
- Ippk (inositol 1,3,4,5,6-pentakisphosphate 2-kinase)
- Isyna1 (myo-inositol 1-phosphate synthase A1)
- Itpk1 (inositol 1,3,4-triphosphate 5/6 kinase)
- Itpka (inositol 1,4,5-trisphosphate 3-kinase A)
- Minpp1 (multiple inositol polyphosphate histidine phosphatase 1)
- Miox (myo-inositol oxygenase)
- Pik3c3 (phosphatidylinositol 3-kinase catalytic subunit type 3)
- Pik3r4 (phosphoinositide-3-kinase regulatory subunit 4)
- Plcd1 (phospholipase C, delta 1)
- Ptpmt1 (protein tyrosine phosphatase, mitochondrial 1)
- Sacm1l (SAC1 suppressor of actin mutations 1-like (yeast))
- Vac14 (Vac14 homolog (S. cerevisiae))

Identifier: PW088354
